IMAGe syndrome
Homo sapiens, GenCC gene-disease validity submissions

Identifier: MONDO:0013873

Genes (2):
- CDKN1C (cyclin dependent kinase inhibitor 1C): moderate (autosomal dominant, Ambry Genetics); moderate (autosomal dominant, Illumina) PMID:22634751 PMID:24098681; strong (autosomal dominant, Labcorp Genetics (formerly Invitae)) PMID:22634751; supportive (autosomal dominant, Orphanet) PMID:22634751; 1 more
- POLE (DNA polymerase epsilon, catalytic subunit): supportive (autosomal dominant, Orphanet) PMID:30503519
